germ tube formation: decreased
Candida albicans SC5314, Candida Genome Database phenotype annotations

Formation of an elongated evagination that develops from a yeast-form cell and continues growth to become a hyphal cell. The initiation of germ tube growth is referred to as the yeast-to-hyphal transition.

Genes whose perturbation gives this phenotype (52):
- ALS2 (Als2p): repressible, heterozygous diploid, classical genetics, liquid RPMI or Lee's media, or in reconstituted human epithe PMID:15870470
- ALS4 (Als4p): null, homozygous diploid, classical genetics, liquid RPMI medium, decrease is not observed in Lee's medium PMID:15870470
- BCR1 (transcription factor BCR1): null, homozygous diploid, classical genetics, serum-containing medium PMID:20543849
- BCY1 (cAMP-dependent protein kinase regulatory subunit): overexpression, homozygous diploid, classical genetics, solid and liquid media or embedded in agar PMID:14523129
- CAALFM_C400610WA (uncharacterized protein): null, homozygous diploid, classical genetics, serum-containing medium PMID:20543849
- CAALFM_C604340WA (dolichyl-P-Man:Man(5)GlcNAc(2)-PP-dolichol alpha-1,3-mannosyltransferase): null, homozygous diploid, classical genetics, serum-containing medium PMID:20543849
- CAALFM_CR05030WA (uncharacterized protein): null, homozygous diploid, classical genetics, serum-containing medium PMID:20543849
- CDC42 (Rho family GTPase): reduction of function, heterozygous diploid, classical genetics, various media PMID:15189993
- CLB2 (B-type cyclin): overexpression, heterozygous diploid, classical genetics, serum-containing medium, germ tubes are also shorter than wild-type PMID:15888543
- CLB4 (B-type cyclin): overexpression, heterozygous diploid, classical genetics, serum-containing medium, fewer and shorter germ tubes observed PMID:15888543
- CYC3 (holocytochrome c synthase): null, homozygous diploid, classical genetics, Lee's medium PMID:9786186
- EFG1 (KilA-N domain-containing central transcriptional regulator EFG1): null, homozygous diploid, classical genetics PMID:37211262
- ESS1 (peptidylprolyl isomerase): conditional, heterozygous diploid, classical genetics, liquid Lee's medium at 37 deg C, severe decrease; smaller decreases observed in Spider and serum-containing media at 37 deg C PMID:11805043; null, heterozygous diploid, classical genetics, liquid Lee's medium at 37 deg C, severe decrease; smaller decreases observed in Spider and serum-containing media at 37 deg C PMID:11805043
- GCN4 (amino acid starvation-responsive transcription factor): null, homozygous diploid, classical genetics, liquid Lee's medium PMID:15701793
- GFA1 (glutamine--fructose-6-phosphate transaminase (isomerizing)): null, heterozygous diploid, classical genetics, Lee's or GlcNAc-containing media at 37 deg C PMID:15158264
- GIN4 (protein kinase): null, homozygous diploid, classical genetics, serum-containing medium PMID:20543849
- GRF10 (Grf10p): null, homozygous diploid, classical genetics, serum, M-199 and Spider media PMID:26472755
- GWT1 (glucosaminyl-phosphotidylinositol O-acyltransferase): reduction of function, homozygous diploid, classical genetics, inhibition by E1210 anti fungal drug PMID:22143530
- IRE1 (bifunctional endoribonuclease/protein kinase): null, homozygous diploid, classical genetics, serum-containing medium PMID:20543849
- KEM1 (chromatin-binding exonuclease): null, homozygous diploid, classical genetics, liquid Spider or Lee's media PMID:15183877
- KEX2 (kexin): null, homozygous diploid, classical genetics, serum-containing medium PMID:20543849
- KIC1 (putative serine/threonine protein kinase): null, homozygous diploid, classical genetics, serum-containing medium PMID:20543849
- KRE5 (Kre5p): null, homozygous diploid, classical genetics, serum-containing medium PMID:20543849
- MIT1 (mannosylinositol phosphorylceramide synthase catalytic subunit): null, homozygous diploid, classical genetics PMID:21930756
- MNN9 (mannosyltransferase complex subunit): null, homozygous diploid, classical genetics, liquid YPD plus serum or RPMI 1640 media PMID:10601199
- NDT80 (transcription factor): null, homozygous diploid, large-scale survey PMID:22002580
- NEO1: null, homozygous diploid, classical genetics, serum-containing medium PMID:20543849
- NGT1 (Ngt1p): null, homozygous diploid, classical genetics, GlcNAc-containing medium, defect is overcome at high GlcNAc concentration PMID:17192409
- NOT4 (CCR4-NOT core ubiquitin-protein ligase subunit): null, homozygous diploid, classical genetics, liquid serum-containing or M199 media PMID:14702416
- OCH1 (Och1p): null, homozygous diploid, classical genetics PMID:21930756
- PCL5 (Pcl5p): null, homozygous diploid, classical genetics, liquid Lee's medium PMID:15701793
- PDE2 (3',5'-cyclic-nucleotide phosphodiesterase): overexpression, heterozygous diploid, classical genetics PMID:14617167
- PDX1 (Pdx1p): null, homozygous diploid, classical genetics PMID:17254815
- PHR1 (Phr1p): null, homozygous diploid, classical genetics, serum-containing medium PMID:20543849
- PMR1 (Ca(2+)/Mn(2+)-transporting P-type ATPase): null, homozygous diploid, classical genetics PMID:21930756
- PMT1 (dolichyl-phosphate-mannose-protein mannosyltransferase): null, homozygous diploid, classical genetics PMID:21930756
- PRA1 (Pra1p): null, homozygous diploid, classical genetics, serum-containing or Lee's media PMID:9440517
- PWP1 (rRNA-processing protein): null, homozygous diploid, classical genetics, serum-containing medium PMID:20543849
- RAS1 (Ras family GTPase): null, homozygous diploid, classical genetics PMID:37211262
- RIM101 (alkaline-responsive transcriptional regulator): null, homozygous diploid, classical genetics, liquid serum-containing medium PMID:15590834
- RIM13 (Rim13p): null, homozygous diploid, classical genetics, serum-containing medium PMID:20543849
- RIM9 (Rim9p): null, homozygous diploid, classical genetics, serum-containing medium PMID:20543849
- RSR1 (Ras family GTPase): null, homozygous diploid, classical genetics, liquid Lee's medium PMID:9308185
- SFL2 (Sfl2p): null, heterozygous diploid, classical genetics, pH shift from 4.5 to 6.5 in Lee's medium PMID:20023067; null, homozygous diploid, classical genetics, 10% serum in the absence of preculture at 37 deg C PMID:20023067; null, heterozygous diploid, classical genetics, 5% CO2 PMID:20023067
- SNF4 (AMP-activated serine/threonine-protein kinase regulatory subunit): null, homozygous diploid, classical genetics, serum-containing medium PMID:20543849
- SNF7 (ESCRT-III subunit protein): null, homozygous diploid, classical genetics, liquid serum-containing medium PMID:15590834; null, homozygous diploid, classical genetics PMID:20026677
- SRV2 (adenylate cyclase-binding protein): null, homozygous diploid, classical genetics, various liquid media PMID:11325951
- SSK1 (mitogen-activated protein kinase kinase kinase): null, homozygous diploid, classical genetics, solid M199 at pH 7.5 PMID:10639412
- SUR7 (Sur7p): null, homozygous diploid, classical genetics PMID:20433738
- TOP1 (DNA topoisomerase 1): repressible, heterozygous diploid, classical genetics PMID:9043115
- TPK2 (cAMP-dependent protein kinase catalytic subunit): null, homozygous diploid, classical genetics, GlcNAc-containing medium, defect is also observed in medium with low concentrations of serum, but not at high serum concentrat PMID:12553943
- TUP1 (chromatin-silencing transcriptional regulator): null, homozygous diploid, classical genetics, serum-containing or Lee's media PMID:9204892
